Intestinal Inflammation MP:0001858
Mus musculus, Enrichr library MGI Mammalian Phenotype Level 4 2024

Set type: genes associated with a phenotype
Resource: http://www.informatics.jax.org/

Genes (22):
Pip4k2c Abcc4 Smtn Adamdec1 Ace2 Trpv5 Runx3 Inpp5d Slc22a4 Tnfaip3 Tnfaip8l2 Mir155 Pik3cd Wwtr1 Socs1 Il10 Enpp3 Lig4 Lpo Vdr Tnf Relb
